microRNA set: positive regulation of RNA biosynthetic process
Species: Homo sapiens
Database: miEAA, miRPathDB GO Biological process mature

microRNAs (179):
hsa-miR-10b-5p, hsa-miR-185-5p, hsa-miR-624-3p, hsa-miR-503-5p, hsa-miR-451a, hsa-miR-214-3p, hsa-miR-198, hsa-miR-543, hsa-miR-34c-5p, hsa-miR-29a-3p, hsa-miR-206, hsa-miR-20b-5p, hsa-miR-30b-5p, hsa-miR-99a-5p, hsa-miR-181a-5p, hsa-miR-3175, hsa-miR-1181, hsa-miR-146a-5p, hsa-miR-218-5p, hsa-miR-4761-3p, hsa-miR-1277-5p, hsa-miR-6853-5p, hsa-miR-27a-3p, hsa-miR-505-3p, hsa-miR-1207-5p,
hsa-miR-140-5p, hsa-miR-9-5p, hsa-miR-29b-3p, hsa-miR-181b-5p, hsa-miR-6838-5p, hsa-miR-519a-3p, hsa-miR-4467, hsa-miR-744-5p, hsa-miR-17-5p, hsa-miR-422a, hsa-miR-590-5p, hsa-miR-196b-5p, hsa-miR-223-3p, hsa-miR-26a-5p, hsa-miR-106a-5p, hsa-miR-4804-3p, hsa-miR-34b-5p, hsa-miR-328-5p, hsa-miR-326, hsa-miR-205-5p, hsa-miR-144-3p, hsa-miR-494-3p, hsa-miR-324-5p, hsa-miR-378c, hsa-miR-6733-5p,
hsa-miR-212-3p, hsa-miR-524-5p, hsa-miR-130b-3p, hsa-miR-182-5p, hsa-miR-4763-3p, hsa-miR-133b, hsa-miR-423-5p, hsa-miR-125a-5p, hsa-miR-23a-3p, hsa-miR-98-3p, hsa-miR-128-1-5p, hsa-miR-615-3p, hsa-miR-135b-5p, hsa-miR-548l, hsa-miR-424-5p, hsa-miR-425-3p, hsa-let-7c-3p, hsa-miR-378a-3p, hsa-miR-125b-5p, hsa-miR-495-3p, hsa-miR-2277-5p, hsa-miR-33a-5p, hsa-miR-4720-3p, hsa-miR-146b-5p, hsa-miR-92a-1-5p,
hsa-miR-195-5p, hsa-miR-486-3p, hsa-miR-1296-5p, hsa-miR-100-5p, hsa-miR-145-5p, hsa-miR-300, hsa-let-7g-3p, hsa-miR-1179, hsa-miR-6813-5p, hsa-miR-675-5p, hsa-miR-6820-5p, hsa-miR-410-3p, hsa-miR-199a-3p, hsa-miR-148a-3p, hsa-miR-4675, hsa-miR-4700-5p, hsa-miR-452-5p, hsa-miR-143-3p, hsa-miR-155-5p, hsa-miR-200b-3p, hsa-miR-23b-3p, hsa-miR-139-5p, hsa-miR-149-5p, hsa-miR-184, hsa-miR-92a-2-5p,
hsa-let-7a-3p, hsa-miR-138-5p, hsa-let-7b-5p, hsa-miR-497-5p, hsa-miR-302a-5p, hsa-miR-6789-5p, hsa-miR-8485, hsa-miR-106b-5p, hsa-miR-155-3p, hsa-miR-31-5p, hsa-miR-625-5p, hsa-miR-6885-5p, hsa-miR-574-3p, hsa-miR-1185-2-3p, hsa-miR-1185-1-3p, hsa-miR-378b, hsa-miR-9-3p, hsa-miR-302d-5p, hsa-miR-130a-3p, hsa-miR-128-3p, hsa-miR-30c-5p, hsa-miR-98-5p, hsa-let-7b-3p, hsa-miR-101-3p, hsa-miR-19a-3p,
hsa-miR-3153, hsa-miR-135a-5p, hsa-miR-365a-3p, hsa-miR-95-5p, hsa-miR-126-3p, hsa-miR-27b-3p, hsa-miR-548at-5p, hsa-miR-219a-5p, hsa-miR-103a-3p, hsa-miR-491-5p, hsa-miR-133a-3p, hsa-miR-4278, hsa-miR-20a-5p, hsa-miR-1908-3p, hsa-miR-34a-5p, hsa-miR-762, hsa-let-7f-1-3p, hsa-miR-320c, hsa-miR-203a-3p, hsa-miR-381-3p, hsa-miR-519c-3p, hsa-let-7f-2-3p, hsa-miR-6739-5p, hsa-miR-221-3p, hsa-miR-34a-3p,
hsa-miR-153-3p, hsa-miR-33b-5p, hsa-miR-17-3p, hsa-let-7c-5p, hsa-miR-107, hsa-miR-22-3p, hsa-miR-30d-5p, hsa-miR-204-5p, hsa-miR-15a-5p, hsa-miR-200c-3p, hsa-miR-18a-5p, hsa-miR-19b-3p, hsa-miR-21-5p, hsa-miR-199a-5p, hsa-miR-190a-3p, hsa-miR-302b-5p, hsa-miR-15b-5p, hsa-miR-5011-5p, hsa-miR-3177-3p, hsa-miR-141-3p, hsa-miR-200a-3p, hsa-miR-604, hsa-miR-200a-5p, hsa-miR-5692a, hsa-miR-93-5p,
hsa-miR-29c-3p, hsa-miR-4741, hsa-miR-6083, hsa-miR-429
